# doxorubicin metabolic process

Organism: Mus musculus
Source: Gene Ontology annotations
Aspect: biological process
Evidence codes: IBA biological aspect of ancestor; IEA electronic annotation; ISO sequence orthology

The chemical reactions and pathways involving doxorubicin, an anthracycline antibiotic, used in cancer chemotherapy.

Genes annotated directly (3):
- Akr1a1 (aldo-keto reductase family 1, member A1): involved in, IEA; ISO
- Akr1b1 (aldo-keto reductase family 1 member B): involved in, IEA; ISO
- Cbr4 (carbonyl reductase 4): involved in, IEA; ISO

Genes annotated directly: involved in, IBA (5):
Akr1c13 Akr1c19 Akr1c6 Akr1c21 Akr1c18

Identifier: GO:0044598
Parent terms: is a glycoside metabolic process; is a polyketide metabolic process; is a primary alcohol metabolic process; is a ketone metabolic process; is a tertiary alcohol metabolic process
